Relations of Homo sapiens BAG6 in MSigDB transcription factor motif sets, through Pathway Commons

BAG6 has its expression controlled by E2F1; ELK1; ETS1; GABPA; GABPB2; LEF1; MAZ; NRF1; PAX4; SP1; TFAP2A; TFAP2C; ZIC2.